Compounds and their targets, DrugCentral
Organism: Sulfurihydrogenibium sp. (strain YO3AOP1)

acetazolamide: Carbonate dehydratase (B2V8E3; pKi 8.35; enzyme)
brinzolamide: Carbonate dehydratase (B2V8E3; pKi 7.91; enzyme)
celecoxib: Carbonate dehydratase (B2V8E3; pKi 8.16; enzyme)
dichlorphenamide: Carbonate dehydratase (B2V8E3; pKi 8.07; enzyme)
dorzolamide: Carbonate dehydratase (B2V8E3; pKi 8.1; enzyme)
ethoxzolamide: Carbonate dehydratase (B2V8E3; pKi 8.03; enzyme)
hydrochlorothiazide: Carbonate dehydratase (B2V8E3; pKi 8.14; enzyme)
mafenide: Carbonate dehydratase (B2V8E3; pKi 6.46; enzyme)
methazolamide: Carbonate dehydratase (B2V8E3; pKi 8.09; enzyme)
sulfanilamide: Carbonate dehydratase (B2V8E3; pKi 6.19; enzyme)
sulpiride: Carbonate dehydratase (B2V8E3; pKi 7.17; enzyme)
sultiame: Carbonate dehydratase (B2V8E3; pKi 8.11; enzyme)
topiramate: Carbonate dehydratase (B2V8E3; pKi 8.18; enzyme)
valdecoxib: Carbonate dehydratase (B2V8E3; pKi 8.28; enzyme)
zonisamide: Carbonate dehydratase (B2V8E3; pKi 6.85; enzyme)
